biotin metabolic pathway
Rattus norvegicus, Rat Genome Database Pathway Ontology annotations

Those metabolic reactions involved in the synthesis, utilization and/or degradation of biotin, also known as vitamin B7 or H, a water-soluble vitamin. Biotin assists in various metabolic reactions and processes.

Identifier: PW:0000139
Parent terms: is a metabolic pathway of cofactors, vitamins, nutrients
Evidence codes: IEA electronic annotation; ISO sequence orthology

Genes annotated directly (4):
- Btd (biotinidase): IEA from KEGG; ISO from SMPDB
- Spcs1 (signal peptidase complex subunit 1): ISO from SMPDB
- Hlcs (holocarboxylase synthetase): IEA from KEGG; ISO from SMPDB
- Arxes1 (adipocyte-related X-chromosome expressed sequence 1): IEA from KEGG
